Organism: Homo sapiens
Source: Enrichr library WikiPathway 2023 Human
Set type: genes taking part in a curated pathway
Resource: https://www.wikipathways.org/

Genes (54):
SRC RING1 MAPT APH1A SPEN NCSTN GSK3B AKT1 MAML2 HES1 HES5 DLL3 LCK FBXW7 ITCH SKP1 JAG2 PIK3R2 CUL1 NOTCH4 HES6 HEY2 DTX1 NFKB1 NUMBL
APH1B NOTCH3 FHL1 HDAC1 JAK2 SAP30 DLL1 PSENEN NCOR1 PIK3R1 NCOR2 NOTCH2 SNW1 NOTCH1 TLE1 RBPJ CIRSR ADAM17 MAML3 PSEN2 STAT3 MAML1 EP300 NUMB MAGEA1
JAG1 HDAC2 DLL4 PSEN1

Gene set: Notch Signaling Pathway WP61
